Gene list: H3K79me2 skeletal muscle myoblast hg19
Species: Homo sapiens
Database: Enrichr library ENCODE Histone Modifications 2015
Set type: genes marked by a histone modification in a cell type, from ChIP-seq
Resource: http://genome.ucsc.edu/ENCODE/downloads.html

Genes (2000):
TIMM8B, SMIM15, CLCN6, ACYP1, SYS1, GSEC, DCPS, NR1D1, FKBP10, TACO1, ING4, ZNF879, C2orf42, PGAM5, DNAJC16, INPP5K, TMEM91, LTB4R, ENO3, VPS45, MAP3K13, SPIN2B, MTFP1, DPCD, BPNT1,
POFUT1, ANKRD39, PXMP4, ZNF527, KCTD2, DOLK, CCDC120, ZBTB37, ZNF611, HMG20B, TRAPPC4, CLPTM1L, LOC147804, ASB16-AS1, NDUFA7, MBD4, INO80B, STAT2, USP42, USP35, ZNF785, TMEM141, SNORA27, PPP1R3D, SPG21,
GRAMD4, SHANK2, MIR548Z, PSTPIP2, PIM2, DNAJC27, MIR99B, NLE1, CCDC167, CCDC43, NABP2, SNRNP40, TMSB4X, ATP8B2, DUSP3, LAMTOR2, TCEAL9, TRMT112, NINL, MRM2, SNORD10, TRIM23, ZNF573, CFAP298, RNF103-CHMP3,
ORAI3, MAN2B2, SMIM29, PFAS, SVBP, CBY1, ERLIN2, SNX32, MIR623, SPATA25, PPIL3, WBP2, AGAP3, C1orf74, MOGS, TMEM134, TMEM67, CMTM4, RTN4IP1, CXCL2, LOC401397, ROCK1P1, DYNLT3, FIS1, ZNF845,
TROAP, FAM216A, CERS5, ZNF341, LOC100272228, SNHG8, HAS1, RUSC1, USP30, H2BC15, ZNF487, VPS11, SLC33A2, ARMCX6, COQ7, RFK, HTRA2, GPATCH11, MINDY1, JMJD8, RABAC1, MIR301B, LMAN2L, ZNF420, SLC2A10,
C8orf48, PDXDC1, MIR4449, POLR2F, SPC24, METTL2B, CENPP, LINC00685, BAHCC1, XRCC1, RBM8A, PLEKHH3, ZNF567, ZNF266, SNHG1, PIGK, ZNF346, TMEM14C, DPH6, SNORD27, MED23, PRKRIP1, DUSP18, ARL3, ZNF790,
APLF, LOC100131089, TGFB1I1, KICS2, ZNF717, DYNLT2, SNORD15B, ARHGDIA, EOLA2, MED16, COG7, SIRT6, LPCAT4, USB1, ZNF484, ALKBH2, PPP6R2, RAD51AP1, BRMS1, DHCR7, APH1B, SLC13A3, KARS1, TBC1D4, LZIC,
PIGF, IFT27, SDSL, NUP88, POP4, HMGCL, PMS2P5, DENND6B, BCAS3, THAP7, PRORSD1P, ANAPC1, JKAMP, TYK2, DMAC2L, HSPB3, CCIN, YEATS4, TRIM5, RABEPK, ANKZF1, MRM3, FAM193A, EFL1, BAD,
ZNF37A, LOC100506469, COA3, BTBD6, MTHFR, DROSHA, PGM5P2, LOC440356, TTPAL, PHF7, LRRIQ3, LOC100507462, DCAF13, LINC-PINT, RPS26, MED24, CENPH, IQCE, TMEM42, SNORA7B, ZNF117, PTCHD4, CCDC15, TRMO, MOAP1,
SNORD116-1, ATG4A, PMS2P4, PSMG3, POLR3K, TCEANC, MIR185, SKAP2, TRMT44, TOB2P1, MIR130B, BCL7A, BBS2, TXNL4B, RAD51B, FIZ1, SCARNA6, ERMAP, SNORD102, HEMK1, ZNF570, INTS3, H1-10, ZNF213, GALE,
NUDT16, ZNF528, TRPM4, PKN3, SAMD11, GANAB, ZNF212, HSCB, UBR7, CIDECP1, INPP5B, SUMF1, PRDX5, ABHD14B, LOC729678, WDR90, SLC25A12, ANKRD49, KIAA1614, TOR2A, SNORD83A, FAM161B, PSMD10, BTN2A3P, NTHL1,
TMEM237, NDUFB8, SUPT4H1, RCBTB1, LOC646851, AGFG2, CIAO3, LETMD1, SIX2, ALAD, SNORA17A, CRELD2, WRAP53, SRGAP2B, FANCA, KDELR3, CNEP1R1, MIR188, ATXN7L2, NDUFS8, CDPF1, OSGEPL1, AGGF1, TOR1A, PAXX,
KLHDC8B, TOR1B, ZNF230, METTL2A, LDAH, C19orf25, TVP23B, POLH, LOC284440, SNORA64, OCRL, CUEDC2, RXYLT1, PKD1, PPCS, L3HYPDH, MRS2, NEURL4, SLC37A3, ARMCX2, CASP8AP2, LOC100130855, A4GALT, TRABD, SIN3A,
MIR708, SEC61B, CEP78, NKIRAS1, PCED1A, HYPK, SRXN1, CREB3L4, COA7, NDC80, TMX4, SLC26A11, GNPAT, DLAT, ANAPC11, GID4, PNPO, DYNLT2B, CNTD1, LRFN4, WDR77, ALG13, NDUFA1, SLC31A1, IFT81,
DYNC2I2, LOC389247, UBA6-DT, PLA2G6, FAM180A, LOC284023, MLH1, USP27X, MIR92B, POM121C, DNAJB9, CIB1, PTGES, LOC100133957, DCAF1, RPS5, FANCE, RFT1, MGC2752, NAGPA, MRPL38, SNORD25, NPR2, MIR152, LOC284385,
TANGO6, DAZAP2, ELP1, TEN1, SPAST, AK9, PIERCE2, SNORD28, CPOX, ENSA, ZNF584, MRGBP, LOC100505648, LOC154822, ME1, IFT46, TBCE, LOC100288432, HSPA1L, MCRIP1, PARP14, TGM2, SNHG7, PARP6, ZNF333,
CCND3, RBAK-RBAKDN, SNORD100, LOC254100, SLC25A10, ATG4D, SUMF2, HACD1, RPUSD1, INSR, FKTN, KCTD11, MIR4519, CCPG1, PLGRKT, IFIT5, ZFAND2B, ANKRD18B, SYVN1, GPAM, THAP5, COA6, PPT1, KCNK6, SH2D6,
LYRM2, LOC100506713, JRKL, GPRASP3, TFB1M, RPA2, ERMARD, NADK2, SCAI, TMEM167A, SNAI2, MRPL28, TRMT10B, MRPL4, TPR, FBXL6, PRUNE1, SNORD104, ZNF829, LYRM7, GET3, CBR1, ECH1, CDIPT, BEND3,
LOC100859930, TICAM2, TP53TG1, GLMP, SLC67A2, D2HGDH, TOP6BL, LOC646471, UQCRH, GPX7, C1GALT1C1, USE1, PDP2, RFNG, EXOSC5, UBE2D4, DNAAF8, NAXE, UNC50, BCL2L11, IL32, ATPAF2, ADRA1B, ARHGEF40, MIR548J,
HYI, LOC100630923, ZNF502, PAAF1, ZFP41, NEK11, ERCC4, ZNF175, NLRC5, ATP2A1, CABIN1, GCC2, ATG9A, TECR, FPGT, GDF15, SMYD4, FLOT2, ZNF25, DSN1, BCL2L12, HECTD3, ACTR10, SLC25A39, LINC02908,
ACP2, BRF2, LOC100130705, LOC100506844, TRMT2B, KIAA0586, KPNB1, NEMP1, IRF9, TMEM234, DXO, RILPL2, SNORD52, NME6, SNX29, ACAD8, AFG1L, POLDIP2, SNORA50C, ZNF461, E2F2, ETFB, DHFR, IER2, GALNT5,
POLR1H, WDSUB1, TBC1D13, SMIM20, ZNF875, SAXO2, ARHGAP4, LRWD1, ZMAT5, TTF1, NSUN5, UROD, CITED2, BIVM-ERCC5, DNTTIP1, NBR1, RNF5P1, CEP57, SLC38A12, C3orf62, MIR1539, ZNF672, ACOX1, BANF1, EFCAB6,
ZKSCAN7, MTIF2, NDUFS7, LOC100129726, MIR3648-1, CTNS, COX15, CRYL1, HMGB1, DMAC1, CST3, IMPA1, SNORD75, RAB24, KLHL17, NDUFB5, MCM2, GCDH, MRPL16, ZNF277, BAP1, TBC1D7, SCARNA16, CCDC137, RGL2,
ZNF142, GOLT1B, OSTM1, CPNE7, GPHRA, PRMT3, LIMK2, ADAT2, AGPAT4, NAT14, TASP1, RANGRF, SMARCAL1, SNORD105, TIGD2, ENTPD5, ZNF546, TSEN54, ZNF547, SAR1B, MLYCD, SLC25A19, UEVLD, METTL18, ZNF432,
IGHMBP2, C11ORF48, SCARNA9L, BOLA3, FKBP5, ZNF544, NEK4, INO80B-WBP1, BLOC1S5-TXNDC5, PEX10, QPCTL, DHODH, ATAD2B, SNORD108, PNMA8A, PHC1, RUVBL2, KAT8, RCE1, GLRB, TARS2, DRC4, RHBDD2, DPH2, CHAC1,
GALNS, IZUMO4, FLJ44511, CROT, PIH1D1, NT5C3B, ZNF77, SLC35A3, SLC39A1, LOC100130581, POGLUT2, CFLAR-AS1, SNORA14A, MMAB, ZNRD2, KCTD13, AUP1, ZNF470, NAT9, HSPA8, DELE1, COL7A1, IFT22, NPRL3, DDX56,
ZNF530, PHF19, PPOX, CACNA2D1, PFDN2, FASTK, LINC00471, TMSB15A, SPRYD7, STK11IP, RPA3, PLEKHM1P1, ZNF765, SPACA6, SNORA69, RAD51D, KCNJ14, FDX2, TIMM23, CABLES2, C5orf22, MAIP1, BBS12, ATPAF1, PSME3,
ZNF226, CDIN1, SNORA26, PAF1, MAP3K11, ADCY9, MANBA, VCAN, RPL15, MAGOHB, METTL15, BORCS8-MEF2B, RWDD2B, BABAM1, IFT172, SYF2, RNASEK, SPAG7, SCARNA15, STAT6, JTB, ZNF550, SNORA81, TUBA1B, FBRS,
LIPT1, MIR937, SNHG11, NRBP2, C9orf40, ODR4, ZNF181, PPP1R7, TIPIN, SPESP1, MAN1B1, MIR1248, MIR1282, ISCA2, FGF11, HMBS, CDK11A, ZNF20, OS9, MRPL50, CRYAB, OGFOD1, TATDN3, CEP162, EOLA1,
PRAG1, LOC554206, HARS2, ZNF596, SNX16, CCNK, MIGA2, SNORD116-8, CAAP1, VCAM1, BLTP1, EHBP1L1, POLR2I, MRPS7, EPM2AIP1, DUS3L, COQ5, JSRP1, SPOCK1, EMC3, RFXANK, PIGB, PER2, MRI1, APBA3,
SLC12A9, FANCI, MIR877, TMEM9, NHLRC1, TAF8, SCLY, ENOX2, CRIPT, LIX1L, CLN3, ERCC1, FBXO46, CSDC2, TERF2IP, TEN1-CDK3, ZNF850, SPAG16, EIF3K, VPS13B, TOPBP1, LOC100133091, NIT2, ZNF169, PIGX,
ZIK1, HRCT1, FSAF1, CCDC51, HACL1, TST, SLC25A5-AS1, MYL12B, MRPL58, URGCP, YBEY, STYXL2, SUOX, FAM111B, METAP1D, FAM13A, SNORD50B, AP4B1, RNF8, SLC71A3P, LIN37, ACAD11, LRP3, DNAJC24, GON7,
NDUFAF1, EDEM2, PARN, TMEM219, PIMREG, SNORD38A, DTL, XRCC4, FITM2, DCDC1, MRPL47, SNORA71E, FAM111A, LINC02693, DGLUCY, ZNF252P, MIR502, CDK11B, EMSY, BAX, BPHL, MRPS34, ID1, ATF6B, RIPK1,
POLR2G, LOC100134868, AIMP1, LOC257396, ZNF761, ZNF75D, NIPSNAP2, ATG10, MYL4, NME2, PCYOX1, RAD9A, C18orf32, RPA1, PRDM1, WDR70, ZNF689, NUP188, SNORA13, DUT, WFDC3, AADAT, ZNF155, CEP76, LIMA1,
AFMID, ZNF768, RPAIN, LOC100506668, ERGIC3, ZNF74, ZNF224, CD24, SNORA44, TIMM9, TTLL1, RSPH3, MRNIP, POLA2, AVEN, ABCC4, HROB, DNAJC9, RBMX2, LSM3, HDLBP, TIRAP, LOC81691, MYG1, SYS1-DBNDD2,
PRR13, SLC35D4, GRWD1, PITPNM1, ZNF559-ZNF177, DNAJC10, CERCAM, POLD4, SLC4A2, ZNF440, VPS33A, PIDD1, TSC2, CEP41, LINC00339, HBP1, FERRY3, USP49, NDUFAF8, PTGR1, HNRNPA1L2, DHRS4, IL10RB, RPS6KB2, MTFMT,
TRIM61, FAHD2A, CWF19L2, JUND, DNAL4, GATB, C1RL-AS1, CCDC22, SFTA1P, SHKBP1, TRPT1, NBPF15, KCTD21, KMT2D, MIR4741, MIR497, XTBD1, MIR4759, ANAPC16, DCLRE1B, CMC4, SCARNA2, TEPSIN, ASH2L, HOXC8,
SNORA36A, RPUSD3, SRP14, MCCC1, ZKSCAN4, QRSL1, KCTD18, ALKBH6, OPA3, TIMCC, HARS1, ZNF225, TMEM94, ERG28, MIER3, HLX, ENKD1, GXYLT2, CIPC, FUNDC2, C8orf33, ATIC, BBC3, FYCO1, METTL26,
ZNF480, LOC100289561, EXO1, RPLP2, SMPD2, USF3, ZXDA, ABRAXAS1, SLC9A7, RRP12, SLC38A9, ARHGAP28, CWF19L1, ZNF594, SYNPO2L, FAU, TMEM35B, STARD9, MPHOSPH10, ALG10B, SNORD82, CDC25C, GPN3, NOP9, PYROXD2,
LANCL1, LOC645513, ZNF671, PMF1, MIIP, CROCCP3, NUP58, MAPDA, BCL7C, ZDHHC18, H1-10-AS1, FHIP2B, MOB3A, ZWILCH, STAG3L2, BCDIN3D, RETSAT, BRCA1, C6orf147, GTF3C6, SNORA56, PPP2R5B, RABEP2, LOC100144603, MIB2,
ZNF552, DDB2, RGS2, IDH1, P2RX6, RAD51, MPV17L2, PUS10, HSPBP1, BIVM, TUBB2A, RABGAP1L, DNAJC27-AS1, WASHC3, GIN1, ZSCAN22, ZNF585B, TRNAU1AP, AMDHD2, LTB4R2, FNDC5, MPI, ALKBH8, RING1, MED18,
DENND4A, HELZ, ZNF397, CHFR, MYH7B, APEH, TEX22, SLC52A2, RAMAC, PAQR3, WDR12, SGSH, UBXN8, AHNAK2, YJU2B, METTL1, SNORD35B, KHDC1, ZNF524, BCS1L, INTS7, LGALS8-AS1, SDHD, JOSD2, SAT2,
ANKRD26, NT5C, DCTN3, VKORC1L1, TWNK, STX10, SNORD50A, MLH3, ZNF268, SIRT2, FLJ21408, KRTCAP2, MIR564, MRPL49, PTER, PILRB, ZNF132, WDR18, TTC27, PEX39, CDK5RAP3, PJA1, MYDGF, RRAGB, MSH2,
ALDOA, KIAA0753, MIR4754, HMCES, CHEK2, RRP7BP, LAMTOR5, HDAC8, SNORA24, MIR532, SYDE1, LOC642236, TAF9B, PGM2L1, SHPK, PDCL, ABHD18, NUDT18, SEC61A2, BABAM2, FOXD2, TTC13, MRPL46, REL-DT, SNORD72,
SLC35D2, SGSM2, CHKB-CPT1B, ACOT2, AAAS, SETD6, CDKL3, BOLA1, CEP250, BET1L, KCNJ13, ATP1A1-AS1, SFI1, TBC1D8B, CSTF2, TMEM101, HNMT, INTS15, SNORA6, MRPS24, HDDC3, GBP1, MAGI2, UTP25, LOC284801,
MTCP1, NEURL2, COX5B, ZNF519, DUS1L, HDAC1, MRPS31, RNH1, IFT52, RBM42, PIGS, DESI1, CNPPD1, GLYCTK, MTRF1, GTF3C3, ACTG1, MORN2, MGC16703, CYB5R1, LOC100286938, SPATA20, SNORD26, P3H3, IL17RC,
NPC2, OXLD1, NOX5, DNPEP, MIR1537, ZNF222, FANCD2, ANXA4, NME7, POMZP3, CCDC97, HDAC6, JUNB, PIGO, DHTKD1, UQCR10, TRIM21, CLN8, MRPL34, MIR3146, CENPI, SLC37A4, SCARNA17, VIPAS39, HOXA1,
ASB8, C12orf43, SAT1, MRPL21, MIR3188, IRF2BP1, FAM32A, PODNL1, MIR4516, RNF215, NOL8, PRKCE, LRRC41, ZNF17, TRAIP, VPS16, LOC652276, SPRED3, CIDEB, DNAJC17, FTL, C3orf18, COL25A1, DPH1, GNRHR2,
FAM220A, LOC100506385, LSM10, PBX2, ACTR5, LPAR4, FLJ40852, NIPSNAP3A, MRPS11, CUL9, NUDT1, PEX3, DHX37, FXYD5, BCKDHA, GUSBP11, CPNE3, IGIP, IRGQ, TK1, SNORD110, IFT122, RNASEH2A, ZNF684, ALDH16A1,
CNPY4, NIF3L1, ACOT13, RNF138P1, SMIM26, CHKA, ZNF10, XAF1, ZNF223, RRN3P3, LOC728554, ZRSR2, RTL8A, SNORA52, NTPCR, PDGFA, MKNK1, BSCL2, ODF2L, TCTN1, SNORD93, MRPL11, MAPK3, LIG1, B9D2,
MIR125A, IFITM2, RPL12, PRELID3A, ZNF345, BBS9, BRCC3, PCDHGA10, KBTBD6, CXCL3, ZNF408, SIKE1, RAD50, UFC1, TRAPPC13, LOC100130451, PIGM, FUCA2, NBR2, ANKRD13B, SNAPIN, SLC25A32, OSBPL7, SNORD65, VPS51,
LOC202781, TXN2, RUSF1, BTBD2, NUDT12, METTL4, AHSA1, LOC100289341, NDUFA3, DMAP1, CARD8-AS1, TRAPPC2B, GSTCD, RAVER1, IRAK1BP1, DHX34, ATP5ME, RPGR, SORD, TOMM40L, KIF18A, COA5, FBXO48, SNORD45B, METTL25,
C16orf86, ZNF568, EIF3I, NOTCH3, MIR3925, COMMD4, TPCN1, DLGAP1-AS1, NEK2, TTC38, MT1X, LOC645166, LLPH, LARS2, HEXIM1, LRRC8B, CCDC28A, H2AC15, GTF2H1, TMEM216, KRI1, FBXL19, TOMM6, GLI4, ZNF358,
IFT20, ALYREF, BECN1, MCM5, XRCC6, FIRRM, DUSP13B, MIR1908, EMILIN1, NUBPL, CHTF18, ENTPD3-AS1, VRK2, SH3BGR, ZNF880, SDCBP2, KCTD17, TMSB10, YIPF1, MED29, SLC7A5P1, NUP43, B4GALT2, SEPTIN2, UBE2T,
LCA5, DHX32, CSTPP1, L2HGDH, ZNF823, CCDC59, CLDN20, CARD10, CISD1, COMMD8, HSPBAP1, ZNF784, POLR2J4, DYNC2LI1, IDS, ATP5PD, GMEB1, MVK, TIMM29, BAMBI, DTYMK, ZNRF2P1, RGS17, ZNF613, OAZ3,
PMVK, RAB31, UBR4, IDNK, ARGFXP2, CCDC34, VMA12, DUSP2, CEP19, THAP1, NMNAT1, MEAK7, S100A4, IMPA2, IFITM3, BBS1, MTFR2, BLZF1, SEPTIN7P2, ZNF48, NUDT22, S100A2, HIF1AN, CHMP4A, TICAM1,
IGSF8, RNF135, ARHGAP32, KDM4D, SMUG1, ZNF814, FKBP15, LOC100302650, AMN1, COPZ2, ABCB8, CCDC138, APCDD1L, MIR3944, DBI, NAE1, CRLF1, SNORD73A, DUSP23, ADAMTS13, ABHD12, PLXNB3, KRT10-AS1, CLBA1, LOC729609,
RPS28, RBBP8, ALG12, LMTK2, YIF1B, RBAK, POLL, GPS1, DDX11, LOC100507466, SCNM1, ATXN7L3, TMEM250, CCDC124, SNORA61, RBKS, TBCB, IFT56, ADIRF, CTSA, PYCR1, ARHGAP1, SDHC, EFCAB11, MIR1301,
IRF7, SLC39A3, MCOLN1, GPR137, DPY30, ZNF442, ARID3B, HAUS1, SNORA33, PHTF1, SAPCD2, TMEM92, PDXDC2P, THOC5, GET1, MTO1, ACVRL1, REL, CLPP, WDR73, RTL8C, GSS, EIF1AD, POM121, NUDT21,
ABITRAM, ZNF607, MBLAC1, ZFYVE19, ASCC1, RIOK2, MIR22, LDOC1, RNF113A, POGLUT1, CLEC11A, LOC653513, ALG10, HELQ, RNF123, SLC22A5, MRPS18C, MRPL43, R3HDM4, MIR550B2, VCF2, GPALPP1, GNS, CCDC32, POLD1,
MIR195, LOC641298, ZNF486, TOMM22, AKR1A1, KLHL27, RNF31, CHKB, HEATR6, LOC439994, SLC38A7, CHMP6, HYAL3, C18orf54, RNF214, BOLA3-DT, DHX57, UBA6, ASNS, ATP5PB, SNORD88C, ACOX3, MIR1292, DOP1B, KATNB1,
ALAS1, ESYT1, LOC100505666, C2orf76, ZNF37BP, TFIP11, MIR3189, HIP1, TXNDC17, MYBL2, XPC, TOP1MT, PMF1-BGLAP, GOLPH3L, DHX38, ZNF331, E2F1, ACY1, ZMYND12, RIC8A, ZFP69B, FRA10AC1, ZNF764, ZNF32, SLC10A7,
MIR26B, PAFAH2, TSGA10, PRICKLE3, ADHFE1, SRM, PCGF1, LOC100652768, MTX3, MIR4714, HACE1, VPS25, OTUD6B, ANKRD30BL, NFKBIB, ZNF433, PSMG3-AS1, PEX12, MRPS17, RTL8B, GGT7, MUTYH, CHPF2, ALKBH3, BNIP1,
PPIL2, TNFRSF12A, TAF6, LCMT2, POPDC3, CLPB, LOC100506660, ATP6V1F, EXOSC3, MIR4657, ATP5F1A, SYDE2, KDM6B, ZCCHC17, DLX3, ZNF300, FLYWCH2, PLAGL2, GEMIN6, FAM218A, SLC35A4, AARS2, LYSET, MIR3936HG, SNORD58A,
CCDC134, TNFAIP1, MRE11, COQ4, LINC00467, GLOD4, THADA, UQCC3, ZNF579, STX8, MT2A, MPV17, CETN3, SLC27A4, SLC17A5, TTF2, L3MBTL2, ACER3, ZNF780A, PMM1, SNORD105B, LYSMD1, MFAP5, PIF1, LOC441242,
THYN1, SGF29, COLGALT1, GRN, AACS, TAF6L, MIR762, ATRAID, PRELID1, ZNF593, RPS25, GEMIN8, CWC15, MIR4646, DEPDC5, RPL29, GALNT15, PEX7, MRPS26, KMT5C, MAGI2-AS3, MIR330, PPIL6, FAM3A, INTS12,
ZSWIM4, TTLL5, RPL23AP64, YIPF2, C22orf23, FPGT-TNNI3K, C2orf68, CFAP36, MIR3687, RPL23A, TDP2, STAG3L4, SNORD74, ELMOD3, HEATR5B, GINS4, HELZ2, PABPC1L, SIPA1, ENTPD7, LOC339874, TUBA1A, CCS, AMZ2, ZNF189,
NIPSNAP1, MIR3152, STBD1, FECH, GDE1, ZNF234, GOLGA1, SNORD21, EBP, ORC1, LOC100216001, KLHL26, MFSD8, MIR3656, MIEN1, SNORD58B, KBTBD8, NAA80, NR1H3, CDK5, NEU1, LOC100499489, PTPN2, MIR550A2, STC1,
SAMD9L, EIF2B3, SLC5A6, ARSA, SDHAF4, PYDC1, TAS2R46, YIPF4, GBX2, ZCCHC10, CAD, SDHAP1, FIG4, ZNF821, HEY1, CSTB, ACAA2, RFLNB, OPHN1, HSPB1, LOC100306951, PIK3R2, BRWD1-AS1, SNORD32A, SNORD139,
SLC36A1, ZNF844, SNORD11B, RRAS, TMA7, ARHGEF10, EMG1, ERI2, LOC642361, ZSCAN23, FKBPL, SCAMP1, ABTB1, RPS27, RRM2, CLCN2, PCGF6, FBXL20, NLRP1, LOC100507589, TEKT4P2, UBQLN4, CENATAC, THAP7-AS1, DPY19L3,
ZNF343, DEMA1, ANKAR, ASTE1, WASHC2C, GRK2, FIBP, BLOC1S5, TMEM147, IDH3B, ALG3, CRTAP, ATG2B, SECISBP2, SNORA30, USP40, TGIF2-RAB5IF, ZNF778, SAXO6, BBOF1, AUNIP, PEX5, PHB2, MPST, LOC654433,
ORC2, GAS5, DNAJC18, NUFIP1, BTD, EZH1, ARMCX4, MOCS2, AP5B1, ING2, MIR663B, FAM76B, PRKCSH, RABL2A, APOL6, ARHGEF39, NPFF, ZNF615, ZC3H8, TFPT, ZNF599, PAQR7, TMEM161A, PAN2, REEP4,
RASSF4, KLHL12, MXD1, RPP25L, SFXN2, TEDC2, BRWD1, PRPF31, MINPP1, IPMK, GAS2L1, TPRG1L, TFAM, BCAS2, SNX8, ZNF45, MIRLET7E, DIS3, POLR2J3, POLRMT, GDPGP1, POLE4, NUCB1, CCDC87, ZNF701,
RPL4, TMEM214, CRTC1, MIR497HG, TSFM, MIR4678, CASP4, FOXD2-AS1, RIOX2, SLC25A16, LOC100505687, LTA4H, PTPN6, LOC219347, PDLIM2, TMEM72-AS1, KCTD5, SARS2, CRIP2, PMS2P3, XAB2, DDIT3, FAM156A, LAMTOR4, LTBP3,
ADI1, PCIF1, SSBP4, LOC339803, ARMC7, TEX261, APBB3, SLC44A2, EEF1AKMT3, PCDH18, BBLN, NSL1, PRIM1, GGT5, SH2B1, ALG9, FDXR, UPF3A, CSAD, EFNA4, PRPF38A, SNORA71A, PMAIP1, LOC100130950, PEX11B,
CDK10, KIF3B, ZFP90, SNORA10, MIX23, PPP2R3C, IRF3, MT1L, TCEAL3, TMEM128, NR2C2AP, SNRNP25, ZNF471, MRPS12, ULK3, ZNF777, SCAND2P, CCDC82, BORCS8, TRAPPC5, WBP1, MIR660, GUSBP4, ZNF561, STRA13,
CUTC, HSD17B1, MRPL9, TMEM18, PHPT1, SNORA16A, RNASEK-C17orf49, POLM, MIR3198-1, PPIH, CHCHD5, PDCD2L, SNORD46, ZFP28, QTRT1, SLC30A4, COA4, CNNM4, TRAPPC2L, ST3GAL4, NOC4L, MCEE, ZNF699, DNAJB2, CARF,
MCM3AP, MLLT10P1, THOP1, COG6, VPS13D, MRPL52, PLPP1, RPS6KA4, MIR4687, NFATC2IP, GPRIN1, ZNF329, MIR589, SMPD1, RWDD2A, TRAPPC6B, LOC100288069, NLRP10, MRPL54, HAUS5, DHRS7B, CORO6, ZNF747, DDX28, TM2D3,
SNORA70D, LOC100131733, MIR675, MIR4745, ABCC3, NIT1, MCRS1, SNRPD2, ALKBH4, MTOR, DNAJC9-AS1, HOTAIRM1, CSF3, ZNF283, ANKS3, EME2, ZNF740, DRAM1, CAMTA2, GYS1, HIBADH, NSMCE1, MRPS23, SNORA9, ARRDC2,
COMMD1, ECT2, PPP2R3B, FRS3, TGFB1, DDX51, GABPA, FITM1, BTBD19, MT1E, PLEKHM3, DRC10, ARV1, MIR4658, PSAT1, SCO2, ST6GALNAC4, ZNF252P-AS1, TTC8, MIR663A, SNAPC5, RBM5-AS1, UTP14A, CIT, XPO5
